GO term: single-stranded DNA 5'-3' DNA exonuclease activity
Species: Rattus norvegicus
Database: Gene Ontology annotations
Description: Catalysis of the sequential cleavage of nucleotides (such as mononucleotides or dinucleotides) from a free 5' terminus of a single-stranded DNA molecule.
Identifier: GO:0045145
Parent terms: is a single-stranded DNA exodeoxyribonuclease activity; is a 5'-3' DNA exonuclease activity
Aspect: molecular function
Evidence codes: IBA biological aspect of ancestor; IEA electronic annotation; ISO sequence orthology

Genes annotated directly (3):
- Exo1 (exonuclease 1): enables, IEA; ISO
- Exo5 (exonuclease 5): enables, IEA; IBA; ISO
- Mgme1 (mitochondrial genome maintenance exonuclease 1): enables, ISO
